Pinus strobus: curated Gene Ontology annotations
Source: UniProt-GOA
Evidence codes: ISS sequence or structural similarity

lactoylglutathione lyase activity (molecular function, GO:0004462)
- P84719 (Putative lactoylglutathione lyase): enables, ISS

phosphoglycerate kinase activity (molecular function, GO:0004618)
- P84731 (Putative phosphoglycerate kinase): enables, ISS

serine-type endopeptidase activity (molecular function, GO:0004252)
- clpP (Putative ATP-dependent Clp protease proteolytic subunit): enables, ISS

thioredoxin-dependent peroxiredoxin activity (molecular function, GO:0140824)
- P84729 (Putative 2-Cys peroxiredoxin BAS1): enables, ISS
